Organism: Homo sapiens
Source: ChEA3 tissue library, brain
Content: genes co-expressed with the factor in samples of this tissue

Co-expressed genes (300):
HOXB6, HOXB8, KCNG2, RP11-486O13.3, AC016831.6, RP11-419M24.1, RPS27P16, AC005102.1, HOXC6, PBX2P1, RP11-713C19.2, NDUFS5P5, COTL1, AC108059.1, SIT1, PLAC1, H3-3A, RPL36AP40, GTF2A2, HOXA5, TMEM200B, ONECUT1, HOXB9, RPL35A, AC015977.5,
HOXA7, DUSP9, RPS4XP22, MLN, RPL38, LRRC75A, RPL37, RPS20, RPL23, HOXA9, RP11-766H1.1, PIPSL, BTBD17, FAM110A, RPL36A-HNRNPH2, RPS17, RPS21, RPL10, PTCD1, SNRPF, RP11-110J1.2, RPL24, RPL35AP21, NACA, DYNLT4,
AC018738.2, RPL11, RPS7, UBA52P7, MCMDC2, RPL41, C18ORF21, RP11-142L4.3, RP11-621K7.1, AC004692.5, RP11-670E13.3, GLRX, COMP, ATP5F1AP2, RPL27, HMGB3P18, RPL5P3, NDUFB4, HOXC9, RP11-113C12.2, RP11-36C20.1, NF1P11, RPS23, SLC25A3, MTCYBP27,
GATA5, XXBAC-BCX105D18.9, RPS8, RPAIN, PPT2-EGFL8, LAPTM4B, RPL27A, RP11-473P24.2, RPL35, HNRNPA1P19, RPL30, RPS2P25, TMEM258, RPL17-C18orf32, UBXN11, NRG1, DUX4L10, DUX4L11, DUX4L14, DUX4L15, AC006499.2, AP000351.1, CTC-308K20.3, RP11-665E10.3, TMA7,
RPS28P7, DEGS2, HOXA3, RP11-454P7.1, EIF1B, VN1R70P, RP1-127L4.10, COX5A, MTND6P14, RCOR2, RPL31, RP11-452G18.2, RPS13, RP11-666A1.4, AP000867.14, RPL13AP3, RP5-905H7.4, DUX4L13, TXNDC17, AC114812.5, HSPE1P24, DEFA9P, GABRR1, RP11-1292F20.1, RPS20P4,
RPS12P5, CDKN1C, OR1A1, HIGD2A, HIGD1AP4, RPL6, RP11-302I18.1, RP11-393K12.4, MTND4P8, RPS12, RP11-213L8.1, RP13-147D17.1, VAX2, AC010184.1, OR5B10P, RP1-53C18.3, RP11-265D20.1, UGT1A2P, DEFA8P, RP11-344N17.15, CTC-281M20.3, MTCO2P24, RP11-478H13.4, MPTX1, OR5B15P,
RP11-12D5.3, RP11-170L3.5, RP11-752P2.1, RP11-567B20.1, RBMY2EP, RP1-107N3.2, RP11-81H14.4, TRIM60P15, GU182343.7, LCE2D, RPL34P29, SNRPCP18, RP11-73E17.3, GADD45G, RP1-202I21.3, AC004062.2, RPL9P15, WI2-88277B6.1, DPH3P2, RP11-775E10.1, RP1-60G11.1, TRAJ53, RP11-338I24.1, RP11-655G22.2, RPL28,
RP1-302D9.5, RP11-80N2.2, RP11-8L8.1, RBMY2AP, RP1-232L24.5, TRAV20, RBMY2CP, RBMY2DP, HOMER2P1, KRTAP23-1, FCF1P9, OR5BM1P, RP3-354N19.1, RP13-644M16.4, CRYGGP, SIGLEC21P, RANP9, RPL36AP48, KIR2DS3, RARRES2P7, CSTP2, TRAJ43, RP11-790I12.4, AC007274.5, SSR1P1,
CTC-360J11.6, TRIM60P10Y, RP11-1137G4.5, MGAT2P1, KRTAP4-2, IGLJ6, RP11-44F21.4, CTC-360J11.5, IGHV3-71, OR4A48P, RP11-421N10.1, RP4-813F11.3, RP11-470B22.1, TRAJ25, GS1-115M3.4, OR2AD1P, IGHV3OR16-16, CHEK2P5, RPL7AP13, AC017019.1, CDY11P, TAAR7P, GS1-388B5.8, CYB5AP5, EEF1B2,
LCE3E, S100A7P3, CT47A6, RP11-807H22.6, RP11-408E5.8, RP11-529J17.5, CH17-60O17.1, FAM8A5P, ELOCP30, RP4-655L22.5, MTATP6P30, AC003958.6, SEPTIN14P1, RP11-388E23.3, RP11-390C19.1, RP11-196I18.2, DEFB128, AC015818.6, RP11-138A23.1, RP11-564C4.4, RP11-73B2.3, RP11-275O4.4, CTD-3051L14.14, RP11-1J4.1, USP9YP17,
CTD-2151L9.2, RP11-744J10.2, RP11-407N17.2, IGHV1-68, RP4-710L4.2, XGY1, BUB1P1, RP13-34L8.8, OR1M4P, RP11-960H2.1, AC068831.12, AC010970.2, AC010141.6, RAB9AP1, RAB9AP3, AC010655.1, CTD-3216D2.4, RP11-677O4.5, TRAJ60, TRAJ58, PRR20FP, MTND3P3, PLCE1P1, ELOCP12, ELOCP6,
GU182353.5, GU182355.5, AC005042.1, AC006499.9, AC008622.1, AC010518.2, AC011380.1, AC012363.1, AC016734.1, AC022210.1, AC026449.1, AC055866.1, AC063956.1, AC063956.2, AC069499.1, AC073130.2, AC098784.1, AC104581.1, AC105009.1, AL135842.1, AL138751.1, AL158839.1, AL162426.1, AL356135.1, AP001888.1

Transcription factor: HOXB7 (homeobox B7)
